Gene set: PMC11551338-pnas.2411189121.sd01.xlsx-AHR-Unnamed_0_AHR
Species: Homo sapiens
Database: Harmonizome dataset Rummagene Transcription Factor Associations 2026
Study: PMC11551338
Set type: transcription factor
Association: gene-transcription factor associations from automated text-mining of biomedical literature
Measurement: association by text-mining

Genes (692):
A1CF, AAK1, ABCC3, ABCG2, ABHD17B, ABHD4, ABL2, ACO1, ACTN1, ADAM8, ADAR, ADGRE5, ADGRF1, ADH5, ADM, AFDN, AGRN, AHNAK, AK4, AKAP12, AKAP19, AKIRIN1, AKR1A1, AKT1S1, ALAD,
ALDH1A3, ALDH3A1, ALDH3B1, ALKBH5, AMPD3, ANKRD12, ANXA1, ANXA10, ANXA11, ANXA13, ANXA4, APEX1, APOA1, APOA4, APOBEC1, APOBEC3A, AREG, ARHGEF40, ARID3B, ARL4C, ARRDC4, ASPH, ATF3, ATG14, ATOSA,
ATP13A3, ATP5IF1, ATP6V1D, BAZ1A, BCL10, BCL11B, BCL2L11, BCL9L, BDH2, BIRC3, BLCAP, BMP1, BMP8A, BNIP3L, BPNT2, BPTF, C11orf68, C12orf75, C17orf67, C17orf78, C1orf115, C1orf116, C2orf72, CA1, CA12,
CA2, CA9, CAPN5, CASTOR2, CBLB, CBX3, CBX6, CCDC186, CCL2, CCND1, CCND2, CCNI, CD81, CD9, CDC25B, CDH3, CDK2AP1, CDKN1A, CDKN2A, CDKN2B, CDSN, CEACAM1, CEACAM6, CEMIP, CEP135,
CFDP1, CFLAR, CHAC1, CHIC2, CIB2, CIDEC, CITED2, CKB, CLCA4, CLDN2, CLDN23, CLDN3, CLDN4, CLDN7, CLDND1, CLIC3, CLIC5, CLINT1, CMTM7, CNST, COL6A1, COMT, CPNE3, CRCT1, CREB3L3,
CREBBP, CREBRF, CRTAP, CRYZ, CSRNP1, CSTF1, CTBP1, CTDSP2, CTSL, CTSV, CUL7, CXCR4, CYB561, CYBRD1, CYP1A1, CYP1A2, CYP1B1, CYP3A4, CYP3A5, CYP51A1, DCLRE1C, DDAH1, DDIT4, DEGS1, DEPP1,
DHCR7, DHRS1, DHX32, DLL4, DMKN, DNAJC5, DNM1, DNTTIP1, DPEP1, DPP9, DPYSL2, DRC10, DSP, DST, DUOX2, DUSP1, DUSP5, DUSP6, DUSP8, DYNLRB1, ECI2, ECM1, EDC3, EDN1, EDN3,
EEIG1, EFNA2, EGFR, EGLN3, EHD2, EIF1AX, EIF4B, ELF3, EMP1, EMP2, ENC1, ENO1, ENO2, EPS8, EPS8L3, ERBB3, ERBIN, ERLN, ERN2, ETHE1, ETNK1, ETV6, EXOSC6, EZR, F11R,
F2RL1, F5, FABP1, FABP2, FADS2, FAM107B, FAM13A, FASN, FBLIM1, FBXO32, FCGRT, FEM1B, FEM1C, FER, FGFR4, FLVCR1, FOSL1, FOSL2, FOXC1, FOXO1, FOXP4, FRMD8, FSTL3, FTH1, FTO,
FUT3, FZD5, G6PC1, GABARAPL1, GABRE, GADD45B, GALNT12, GALNT2, GALNT6, GAN, GAPDH, GBA2, GBP2, GCC2, GCNT1, GCNT3, GDA, GET4, GJB1, GLB1, GLRX, GLS, GM2A, GMDS, GNPDA1,
GOLM1, GPAT3, GPATCH8, GPBP1, GPRC5A, GPX1, GRAMD2B, GRB7, GSDME, GSTA1, GSTA2, GSTO1, GUCA2A, GUCA2B, GULP1, H1-2, H2BC12, H2BC5, HAPSTR1, HDAC11, HGSNAT, HK1, HLA-DRA, HLA-E, HLA-F,
HMGA1, HNF4A, HNRNPA1, HSD17B11, HSP90AA1, HYAL1, HYCC2, ID1, IDH1, IER5L, IFIT3, IFNLR1, IFRD1, IGF2BP2, IGFBP2, IGFBP4, IL1R2, IL22RA1, IL32, IL6R, INHBB, INSR, IQGAP2, IRAK2, IRF1,
ISG15, ISG20, ITGA2, ITGA3, ITGB1BP1, ITM2C, ITPKC, JOSD1, JPT1, JUN, JUND, JUP, KALRN, KCNAB2, KCNK1, KCTD1, KDM2A, KIAA0040, KIF5B, KLF6, KLHL21, KLK1, KLK11, KLK7, KRT19,
KRT23, KRT7, KRT80, LAD1, LAMA5, LAMC2, LBH, LCN2, LGALS1, LGALSL, LMO4, LMO7, LPIN1, LPIN2, LRATD1, LRCH4, LRP1, LRP4, LSM4, LSS, LYPD8, LYPLA2, MAB21L3, MAF, MAFF,
MAGED1, MALL, MAOB, MAP1LC3B, MARVELD3, MAX, MB21D2, MBP, MCL1, MEF2D, MGST1, MIA, MIEN1, MISP, MLEC, MLLT3, MME, MMP1, MMP28, MPP1, MPZL2, MRPL24, MSMO1, MT-CO2, MT-CYB,
MT-ND3, MT-ND4, MT1E, MT1F, MT1G, MT1H, MT2A, MUC13, MUC20, MUCL3, MXD1, MYH9, MYL6, MYLIP, MYO6, NAAA, NABP1, NAT1, NCCRP1, NDNF, NDRG1, NDUFB2, NEDD4L, NFKBIA, NFKBIB,
NIBAN2, NMU, NPEPPS, NR4A1, NT5C2, NUCB1, NUCB2, NUP50, NYNRIN, OCIAD2, OCLN, ODF2L, OPTN, OSBPL5, OTUD7B, PAIP2, PALS1, PARD6B, PCDH1, PCDH7, PDGFA, PDGFB, PDHA1, PDK4, PDLIM5,
PELI1, PEPD, PFKFB3, PGCKA1, PGK1, PGM1, PGRMC1, PHF23, PHPT1, PIGR, PIK3IP1, PIM1, PITX1, PIWIL2, PKM, PLA2G12B, PLA2G2F, PLAAT2, PLAAT4, PLAU, PLAUR, PLBD1, PLEKHA1, PLIN3, PLOD2,
PLP2, PMEPA1, PMP22, PNKD, PNPLA2, PNRC1, POLD4, POU2F3, PPIF, PPM1A, PPP1R15A, PRAF2, PRDM1, PRDX2, PRPF38B, PRPS2, PRRG4, PRSS23, PRXL2B, PSAT1, PSCA, PTGES, PTGR1, PTMS, QKI,
QPRT, RAB11FIP1, RAB25, RAB30, RAB3D, RAC2, RACK1, RAI14, RAP1B, RAP2B, RARRES1, RASA2, RB1CC1, RCAN1, RDH11, REG4, RELL1, REN, RESF1, RETREG1, RHOB, RHOD, RIOK3, RMND5A, RNASE1,
RNASE4, RND3, RNF103, RNF125, RNF213, RNF39, RPL10A, RPL12, RPL3, RPL31, RPL7A, RPS23, RPS25, RPS3A, RPS5, RPTN, RTN4R, RYBP, S100A10, SAMD9, SAV1, SCARB2, SCD, SCNN1A, SCNN1D,
SEC14L1, SECTM1, SELENOP, SEMA6A, SERPINA1, SERPINA3, SERPINB5, SERPINB6, SERPINE1, SERTAD2, SF3B3, SFTA2, SGK1, SH2D1B, SH3BGRL, SH3BP1, SH3RF2, SIRT1, SLC17A5, SLC17A8, SLC1A1, SLC25A23, SLC25A45, SLC2A1, SLC35A1,
SLC35B2, SLC3A2, SLC45A3, SLC5A3, SLC6A14, SLC6A19, SLC6A20, SLC6A8, SLC7A1, SLC7A9, SLPI, SMARCA1, SMC4, SMPD1, SNX9, SOD2, SOX4, SP1, SPAG1, SPAG9, SPATS2L, SPINK1, SPINK4, SPNS2, SPRR1A,
SPRR1B, SPRR3, SPSB1, SQLE, SQSTM1, SREBF2, SRI, SRSF11, SRSF7, STARD10, STK24, STT3B, SULT1E1, SULT2A1, SYNGR2, SYTL1, TACSTD2, TAGLN2, TAX1BP1, TBC1D8, TCN1, TENT5A, TESC, TFF1, TFF2,
TFF3, TFPI, TFRC, TGFBI, TICAM1, TIMP2, TIPARP, TJP1, TM4SF1, TM4SF4, TMC5, TMCC3, TMED3, TMEM106B, TMEM123, TMEM127, TMEM141, TMEM212, TMEM221, TMEM238L, TMEM37, TMEM54, TMEM62, TMEM70, TMEM92,
TMEM97, TMIGD1, TMPRSS2, TMT1A, TMTC4, TNFAIP3, TNIP1, TOR1AIP2, TOX3, TP53INP2, TPD52, TPM1, TPRA1, TRAFD1, TRANK1, TRIB3, TRIM29, TRIM31, TSC22D3, TSPAN5, TSPO, TSPYL2, TTR, TUBA1B, TUBB3,
TXN, TXNIP, TXNRD1, UBALD2, UBAP1, UBB, UBC, UBE2B, UBE2D3, UBE2H, UBE2R2, UGCG, UGT1A1, ULK1, VHL, VIPR1, VNN1, VSIG10, VSIR, WEE1, WIPF3, WLS, WWC3, XRN2, YPEL3,
YPEL5, YTHDC1, YWHAH, ZBTB7C, ZFAND5, ZFHX2, ZG16, ZMYM3, ZNF165, ZNF213, ZNF24, ZNF292, ZNF358, ZNF395, ZNF471, ZNF480, ZSWIM4
